Factor: RUVBL1 (RuvB like AAA ATPase 1)
Organism: Homo sapiens
Source: ChIP-Atlas target genes
Method: ChIP-seq peaks within 1 kb of the transcription start site, averaged over public experiments; at most 1,000 genes are listed

Genes ranked by mean peak score (1000):
MTRNR2L2, MMADHC, MTRNR2L8, HEXIM2, SACM1L, PRMT5, UBE2J2, SRSF3, NCOA7, NACA, HNRNPC, ZNF143, KNL1, H4C8, ZC3H6, SPATC1L, MRPL44, HSPA6, POLR3E, ILF2, PKNOX1, SERBP1, SP7, DYNC2I2, SP2,
SCFD1, TIA1, UFL1, MRPS18B, RGPD2, RGPD1, RPS15A, TTI1, RPRD1B, ATF4, SRCAP, LOC730183, DDX39B, TMEM101, IPO4, SEC24C, CFAP418, RAB11A, ITGB3BP, EFCAB7, OXA1L, CTNNB1, TMEM242, H3C6, SRSF1,
ZNF518A, POLG, ALOXE3, GSTA4, EIF3E, CETN3, LUC7L2, SEC23A, SEC23B, DPP9, SRP54, COLEC11, MTF2, INTS12, GSTCD, GTPBP8, SF3B3, COG4, CHD8, NDUFS3, KBTBD4, NME1-NME2, NME1, AP1G1, RBM12,
CPNE1, HNRNPUL1, PABPN1, INO80D, ACTR3, KNTC1, PRORP, PPP2R3C, ARID4A, MPHOSPH10, MCEE, CSTF1, AURKA, FMC1-LUC7L2, FMC1, CDK5RAP1, ACIN1, NOP58, RPS7, YWHAE, ZNFX1, CCDC88A, DDX1, C1orf174, SLC25A21,
RPL35A, DRC9, TANK, ZNF2, PCBP1, PSMB5, KPNB1, DDX42, CCDC47, RPL11, ZNF207, NCOA5, MAT2A, ZSWIM3, ACOT8, SUGT1, USE1, RNF103-CHMP3, RMND5A, KMT2E, PRKRA, PJVK, MAZ, FNBP4, MXI1,
GART, PEX3, ADAT2, PPP4R3A, TRA2A, GTF3C6, ZC3H4, RSL1D1, ZCCHC3, FRA10AC1, CLK1, ARID1A, KPNA5, CRADD, CNOT1, TVP23B, SNRPB, GPN1, CCDC121, RIF1, MTIF2, NCSTN, IST1, EIF4G2, COPA,
ZNF574, BAZ2B, SUPT16H, MRPL3, AAR2, RBM5, PLEKHM3, MITD1, SHLD1, PUM1, MTRNR2L9, UBE2D3, CSNK2A1, PIP4K2B, NFYC, DTD2, TM2D1, TMEM74B, CPPED1, LATS1, RPL24, FLAD1, SPRYD4, RPL26, MRPS34,
EME2, NARF, GTF2I, VPS52, RPS18, PPP4R3B, UQCC6, NKD1, ENOSF1, TMEM138, PTRHD1, CYB561A3, CENPO, TACO1, TNRC6B, SRP68, OGT, MDC1, RPL41, AP5S1, PHIP, GTF2H2C, GTF2H2, UBAP2L, NUF2,
NDUFAF5, FANCL, ESF1, LTAP1, ZBTB40, CASC3, TSC1, REXO5, NDUFS7, GFI1B, ERI2, EPC1, ZFY, MED23, TRIAP1, BRMS1L, RBM8A, ZMAT5, UQCR10, METTL3, STX16, SNRNP35, ATP6V0A1, PPP1R21, WTAP,
TPD52L2, SOD2, SLC30A6, EIF2B5, WDR43, TYW3, MRPL39, CRYZ, SRSF6, EP300, PARL, HNRNPA3, ERCC6L2, RANBP2, RAB1A, FASTKD2, RRN3, MRPL52, EIF1AD, BANF1, PRR3, GNL1, RMI1, PDSS2, HNRNPK,
HNRNPA1L2, ABHD12, SESN1, RBM25, MICU2, HACD2, HSPA8, GTF3C3, COMMD1, CLTC, CCT4, ALDOA, THUMPD2, MFF, CCNL1, ZNF292, USP54, TOB2, IARS1, SNX5, MGME1, ZSCAN9, SLTM, SF3B1, PRRC2A,
PRPF38B, ZC3H11A, ZCCHC4, ZC3HC1, USF1, PRADC1, MRPS18C, HELQ, COQ5, CCT7, SMG5, PTEN, KMT2D, KLLN, EVA1A, MRPL1, MARCHF7, SMG8, IPO9, HNRNPD, PPP1CC, TSLIG3B, NUCLEOLIN, PCID2, PAFAH2,
NEURL2, CUL4A, CTSA, ATF2, RBBP5, ELOB, DNAJB12, G6PC3, EAPP, TK1, MAN2C1, EEF1AKMT4-ECE2, EEF1AKMT4, ALG3, PPP1CB, METTL1, FBXL19, EEF1AKMT3, TATDN3, NSL1, C2CD5, BCLAF1, XRRA1, SPCS2, KANSL3,
HEXIM1, ATP5F1A, TERF1, RUSF1, NDUFAF1, NAPEPLD, KMT2C, CHCHD5, BRF2, SPRED2, MOCS3, ITFG2, DPM1, ATP5MC2, SCAF8, PSMF1, KDM5C, RSPH3, YTHDC1, RBM28, COX16, ZFC3H1, ZBTB4, TRMT11, TMEM186,
THAP2, SEPTIN2, POLR2A, PMM2, N4BP1, LRP1, HDLBP, CWC22, METTL9, HERPUD1, UBE3A, GID8, DIDO1, CCNT2, RBBP9, PCNX4, KDM3A, COPS6, AK2, ZNF121, AGK, TXNDC15, TBC1D19, PSPC1, NAGK,
HEMK2, MOB4, MIS18BP1, VPS28, TET1, POLE4, ITSN2, RPS24, NBN, GOPC, ZNF341, SETDB2, PROC, CAB39L, LRRC37A3, ACYP2, PCIF1, TMA16, HNRNPA1, HDAC4, CBX5, VMP1, TM9SF4, RPL15, PTRH2,
NKIRAS1, ANAPC5, TVP23C, SF3B4, LMAN1, NPM1, MRPL45, EIF2D, CELF1, PALB2, KHDC4, DCTN5, SLC24A1, NRF1, INTS14, HECTD1, EXD2, DHX15, VPS33A, SUPT5H, MRPS7, MBIP, GGA3, USPL1, NR1H3,
HMGB1, ACP2, ABT1, ZBTB37, SRRM2, PIGL, GTF3C5, ALG8, PANK2, JARID2, HNF1A, GOLPH3, TRIM13, POLR2M, GFPT1, CSTF3, ZNF260, TOPORS, TEFM, TZMP1, RPL13A, INTS7, E2F3, DTL, AFG1L,
RPL23A, RABGGTA, MRPL19, LUC7L3, KCTD5, HNRNPR, GTF2H2C_2, COA3, CNTD1, AP3S1, SELENOT, SEC14L1, NUBP1, MGST2, LEMD2, HNMT, GINS3, FNTA, DARS1, ANAPC10, ABCE1, IFT56, RPS6, EXOSC6, COIL,
ZBTB45, SEC62, RFX3, RAB14, NDUFS4, GSN, FUS, DNTTIP2, DDX5, ATXN2L, THNSL1, RCOR3, PIPOX, EMC2, EIF4G3, DNAJC18, BRIX1, UBAP1, RAD21, PTCD3, POLR1A, DHX9, ATF1, RPS11, PDHB,
MORF4L1, KANSL1, CFAP20, C14orf119, ZNF688, TIAL1, PPP1R15B, PNN, MAF1, DAZAP2, CALM2, BNIP1, ZCCHC17, SNRNP40, RUVBL1, RBM12B, NUP160, NSA2, MRPL27, GFM2, EME1, EEFSEC, COQ9, CIAPIN1, THADA,
SNAP47, SEPTIN7, SDR39U1, NECAP1, JMJD4, USP47, TRIP11, NDUFA9, MLLT10, AKAP3, AGPS, VTA1, RAD54L2, NMBR, EPC2, EIF2AK3, CCNC, ZNF274, KIAA1586, IRF9, GTF3C2, STK11IP, RPS3, WDFY1, SLC35F5,
PYROXD2, NR3C1, CKLF-CMTM1, CKLF, WDR74, USP40, PPIL1, NUP35, HIBADH, FAM76B, CEP57, ZNF202, SF3B6, SEC22B, RPTOR, FAM228B, ZSWIM1, ZBED5, MPI, FAM53C, EXOC7, CSNK1D, CDC25C, ATP6V1G1, TAF1D,
TAB1, SAFB2, SAFB, RPL23, PSME3, NLE1, HPS5, GTF2H1, DPAGT1, DDX50, BKGD, SLMAP, PTPN4, IDH3B, ESCO1, CAMK2N1, RIMOC1, ZNRF1, ZNF638, SFT2D3, RPSA, DRC8, CSNK1A1, ARHGEF12, TBCB,
RABGGTB, POLR2I, PCNP, FBXO11, CWC25, COPS7B, MRTFA, MRPL53, MEMO1, TOMM6, RANBP6, PLK3, MRFAP1L1, MDP1, GPATCH8, GDI2, MRPL17, C17orf75, TTC27, TSEN15, TBCC, SUMO1, RPL8, MPDU1, LOC100996842,
EIF4A3, BICRAL, ARHGAP5, ALG1, ZRANB2, WASHC2C, TRDMT1, RNF7, RBL1, CCDC59, TMEM131, RNASE4, RAD23B, PPP2R1A, OSGEPL1, MRPL48, EMSY, DDX17, ANG, TRA2B, SLC7A6OS, SEC24A, RPS13, PRMT7, MED13,
HIRIP3, GORASP2, DCP1A, YTHDF3, WDR75, KLHL11, HNRNPDL, GEMIN7, ENOPH1, ANKRD36B, TRIP4, TAF11, RPL32, PRPF8, MRPL15, MARK3, ATRX, XRN2, TUT4, STAT3, SH3D19, SECISBP2L, PPIG, MAGOHB, LTV1,
KIF20A, INO80C, BRD8, BLOC1S5, ZKSCAN2, WDR82, SRSF2, NDUFS1, NAA50, MNT, MFSD11, EIF2S2, EEF1B2, ATP6V1A, XPO1, WIPF2, UFC1, THTPA, SNX16, PWWP2A, PPM1D, MRPS35, LAMTOR5, GABPB1, EIF3F,
DCAF10, CBLL1, ZBTB2, UQCRH, SDHAF2, RPS3A, RPRD2, RPL13, NSFL1C, LRRC41, EMC4, CPSF7, ZNF460, SPAG7, RPL39, RBM48, PEX1, LRPPRC, LOC110384692, IWS1, C4B_2, C4B, C4A, WDR36, TRAPPC6B,
SLC17A9, RRM1, RPP21, KAT6A, JMJD1C, HIBCH, CRNKL1, CFAP61, ATG9A, ANKZF1, ANKAR, YARS1, WDR11, TRMU, S100PBP, PHB2, NMT1, MRPL42, GINS1, FBXO38, DCAKD, ZNF189, S100A13, ROMO1, RAB30,
PET117, NFS1, MRPS14, MRPL50, KAT14, FBXL12, CNOT2, CHTOP, YME1L1, UBE2V2, TTC31, TRMO, SNRPE, RNF5, PPA2, PMS2, LRRC59, ING3, DR1, DPY19L4, CCDC142, BCAS3, AIMP2, AGPAT1, VPS25,
TATDN1, SPC25, NDUFB9, HUS1, HAUS4, FUBP1, DNAJB4, DDX23, CENPA, C10orf88, ANKHD1-EIF4EBP3, ANKHD1, WSB1, TARDBP, RPL21, RCOR2, CCDC43, AKR1A1, BLTP3B, TP53I3, TEPSIN, STC2, SFPQ, SEC31A, SDCBP2,
PGBD4, NKIRAS2, NDUFAF8, MBLAC1, LSR, EMC7, DSN1, DNAJC7, BAZ2A, TRPC4AP, SYNRG, PUM2, NUP54, FBXO5, USP7, NIPSNAP1, MTLN, MRPL35, KMT5B, COX10, CDK5RAP2, TOR1A, SREK1IP1, PRPF38A, ORC1,
NOL11, NEU4, LARS2, CWC27, CAAP1, SLC5A6, PTBP1, PSMA6, PREPL, PIGV, NRL, LIN9, ETAA1, ERLEC1, EEF1E1, DCAF11, CAMKMT, ATRAID, ATP5MF-PTCD1, ATP5MF, ATP13A1, ASB3, ZZEF1, TMEM160, SCAND1,
SAXO1, RRAGA, OVCA2, KDM1A, FANCD2, DCAF8, CYB5D2, CEBPZ, CDKAL1, TTC21B, SLC39A6, RPL37, NASP, MTREX, FBXO33, DHX29, USP30, TBC1D15, SLC39A7, RXRB, RPS27A, PRC1, PPP1R3D, PPM1H, NDUFB1,
KIF5B, HDDC2, FAM217B, DUS1L, CPSF2, CLHC1, WDR33, SMIM8, SLC25A53, RPS27, RPL27, PPRC1, PDS5B, MTRNR2L10, MDM4, KIF16B, UGP2, TSR1, TBC1D17, TAF8, SUPV3L1, SNX17, SMARCD2, SGSM2, RPS28,
PHF3, PDHX, OPA1, NDUFA7, LTA4H, EIF2B4, CUL7, APIP, AKT1S1, ZNF565, ZNF146, TSSK6, SGF29, PLK1, PIGU, NDUFA13, CASP8, MTRFR, BIRC6, AP2B1, ACBD6, TTC17, SUGP1, SLC35A3, SKA2,
SF3A3, RPL7A, PRR11, PCF11, NLK, NFE2L2, MED22, MAU2, GPT2, EIF4A2, DEDD, ZNF148, USP34, TTC32, TMEM126A, TANGO6, SNX1, MED1, HMGCL, E2F6, DLAT, ANKRD36C, ZNF614, SNRPB2, SLX4IP,
PLXNB2, NOL7, MRPL58, MINDY2, LSM5, IMP4, HSP90AB1, EIF3A, DDX6, VMA22, ACOT2, ZNF624, WARS2, UQCRC2, STRN3, SLC9A8, POLR2D, PNRC2, MST1, MIPOL1, KIF22, AP4S1, VIRMA, TOMM22, TMEM217,
TMED2, THAP6, TBC1D22B, SIRT4, SAR1B, RNPS1, RNF146, PSMC5, OTUB1, H4C3, FTSJ3, EEF2, TSLIG1, SSBP1, SLIRP, RPL5, RBBP4, PNISR, NOL8, GAR1, DHRS4, CENPP, CARD8, ALKBH1, ZMPSTE24
